Childhood Germ Cell Tumor
Homo sapiens, DisGeNET, all sources

UMLS: C0279014
Class: Neoplastic Process

Score below 0.1, mostly text-mined (62):
- IGHV1-12 (immunoglobulin heavy variable 1-12 (pseudogene))
- AFP (alpha fetoprotein)
- TP53 (tumor protein p53)
- CSF3 (colony stimulating factor 3)
- PARP1 (poly(ADP-ribose) polymerase 1)
- ALPG (alkaline phosphatase, germ cell)
- AMH (anti-Mullerian hormone)
- BRAF (B-Raf proto-oncogene, serine/threonine kinase)
- CASP9 (caspase 9)
- CCNB1 (cyclin B1)
- CISH (cytokine inducible SH2 containing protein)
- CSF1R (colony stimulating factor 1 receptor)
- CSH1 (chorionic somatomammotropin hormone 1)
- CSH2 (chorionic somatomammotropin hormone 2)
- AKR1C1 (aldo-keto reductase family 1 member C1)
- DFFA (DNA fragmentation factor subunit alpha)
- ERBB2 (erb-b2 receptor tyrosine kinase 2)
- FAT1 (FAT atypical cadherin 1)
- FLT3 (fms related receptor tyrosine kinase 3)
- NR5A1 (nuclear receptor subfamily 5 group A member 1)
- GPC3 (glypican 3)
- JUP (junction plakoglobin)
- KDR (kinase insert domain receptor)
- KIT (KIT proto-oncogene, receptor tyrosine kinase)
- LIF (LIF interleukin 6 family cytokine)
- NOTCH1 (notch receptor 1)
- PDGFRB (platelet derived growth factor receptor beta)
- POU5F1 (POU class 5 homeobox 1)
- RET (ret proto-oncogene)
- SOX2 (SRY-box transcription factor 2)
- ITPRID2 (ITPR interacting domain containing 2)
- ZNF354A (zinc finger protein 354A)
- TSPY1 (testis specific protein Y-linked 1)
- WT1 (WT1 transcription factor)
- ZBTB16 (zinc finger and BTB domain containing 16)
- AKR1C3 (aldo-keto reductase family 1 member C3)
- PAGE1 (PAGE family member 1)
- PIWIL1 (piwi like RNA-mediated gene silencing 1)
- PAGE4 (PAGE family member 4)
- GDF3 (growth differentiation factor 3)
- PRSS21 (serine protease 21)
- CLSTN1 (calsyntenin 1)
- SMUG1 (single-strand-selective monofunctional uracil-DNA glycosylase 1)
- DHDH (dihydrodiol dehydrogenase)
- MYOZ2 (myozenin 2)
- SALL4 (spalt like transcription factor 4)
- SLAMF7 (SLAM family member 7)
- DMRT3 (doublesex and mab-3 related transcription factor 3)
- GOLPH3 (golgi phosphoprotein 3)
- SOX17 (SRY-box transcription factor 17)
- AKR1E2 (aldo-keto reductase family 1 member E2)
- PIWIL4 (piwi like RNA-mediated gene silencing 4)
- SNAI3 (snail family transcriptional repressor 3)
- DND1 (DND microRNA-mediated repression inhibitor 1)
- MIR367 (microRNA 367)
- MIR371A (microRNA 371a)
- MIR373 (microRNA 373)
- POU5F1P3 (POU class 5 homeobox 1 pseudogene 3)
- POU5F1P4 (POU class 5 homeobox 1 pseudogene 4)
- TSPY3 (testis specific protein Y-linked 3)
- TSPY10 (testis specific protein Y-linked 10)
- DDH2 (Developmental dysplasia of the hip 2)
